GO term: regulation of stomatal complex patterning
Species: Aspergillus nidulans FGSC A4
Database: Gene Ontology annotations
Description: Any process that modulates the frequency, rate or extent of stomatal complex patterning.
Identifier: GO:2000037
Parent terms: is a regulation of multicellular organismal process
Regulates: regulates stomatal complex patterning
Aspect: biological process
Evidence codes: IEA electronic annotation

Genes annotated directly (1):
- flbD (protein flbD): involved in, IEA
